# positive regulation of immune system process

Organism: Rattus norvegicus
Source: Gene Ontology annotations
Aspect: biological process
Further genes annotated only to more specific terms: 1052
Evidence codes: IEA electronic annotation; IMP mutant phenotype; ISO sequence orthology

Any process that activates or increases the frequency, rate, or extent of an immune system process.

Genes annotated directly (2):
- Aqp3 (aquaporin 3 (Gill blood group)): involved in, ISO
- Prkdc (protein kinase, DNA-activated, catalytic subunit): involved in, IMP PMID:22981234

Genes annotated directly: involved in, IEA (10):
- C3ar1 (complement C3a receptor 1)
- Cd80 (Cd80 molecule)
- Csf1 (colony stimulating factor 1)
- Irak3 (interleukin-1 receptor-associated kinase 3)
- Itch (itchy E3 ubiquitin protein ligase)
- Rasgrp1 (RAS guanyl releasing protein 1)
- Rig1 (RNA sensor RIG-1)
- Thbs1 (thrombospondin 1)
- Tyrobp (transmembrane immune signaling adaptor Tyrobp)
- Xrcc6 (X-ray repair cross complementing 6)

Identifier: GO:0002684
Synonyms: up regulation of immune system process; up-regulation of immune system process; upregulation of immune system process
Parent terms: is a regulation of immune system process; is a positive regulation of biological process
Regulates: positively regulates immune system process
Child terms with annotated genes: positive regulation of antigen processing and presentation (11); positive regulation of tolerance induction (12); positive regulation of leukocyte migration (168); positive regulation of leukocyte activation (349); positive regulation of immune effector process (280); positive regulation of neutrophil apoptotic process (6); positive regulation of immune response (693); positive regulation of activation-induced cell death of T cells (2); positive regulation of activated T cell autonomous cell death (1); positive regulation of hemopoiesis (204)
